Organism: Homo sapiens
Source: DGIdb

Targets (4):
- GRIN2A (glutamate ionotropic receptor NMDA type subunit 2A): inhibitor; GuideToPharmacology
- GRIN2B (glutamate ionotropic receptor NMDA type subunit 2B): inhibitor; GuideToPharmacology
- GRIN2C (glutamate ionotropic receptor NMDA type subunit 2C): inhibitor; GuideToPharmacology
- GRIN2D (glutamate ionotropic receptor NMDA type subunit 2D): inhibitor; GuideToPharmacology

Compound: D-AP5
